Disease: progressive multifocal leukoencephalopathy
Species: Rattus norvegicus
Database: Rat Genome Database disease ontology annotations
Description: A viral infectious disease that involves reactivation of JC polyomavirus (Betapolyomavirus secuhominis) in immune-compromised individuals which causes the loss of white matter (which is made up of myelin, a substance the surrounds and protects nerve fibers) in multiple areas of the brain. The symptoms include hemiparesis, aphasia, dysarthria, hemianopia, cognitive impairment and coma.
Identifier: DOID:643
Synonyms: JC polyomavirus encephalitis; JC polyomavirus encephalopathies; JC polyomavirus encephalopathy; PML; progressive multifocal leukoencephalopathies
Parent terms: is a demyelinating disease; is a viral encephalitis; is a Polyomavirus Infections; is a Leukoencephalopathies; is a Slow Virus Diseases
Evidence codes: ISO sequence orthology

Genes annotated directly (1):
- Nefl (neurofilament light chain): ISO PMID:30761586; ISO PMID:33903203
